Organism: Gallus gallus
Source: miEAA, miRBase Chromosomes precursor

microRNAs (1):
gga-mir-7478

microRNA set: AADN04002235.1
